Organism: Mus musculus
Source: miEAA, GO Annotations indirect mature

microRNAs (21):
- mmu-miR-329-3p
- mmu-miR-499-5p
- mmu-miR-381-3p
- mmu-miR-17-5p
- mmu-miR-200a-3p
- mmu-miR-93-5p
- mmu-miR-539-3p
- mmu-miR-146a-5p
- mmu-miR-15a-5p
- mmu-miR-16-5p
- mmu-miR-362-3p
- mmu-miR-29b-3p
- mmu-miR-466f-3p
- mmu-miR-17-3p
- mmu-miR-466i-3p
- mmu-miR-340-5p
- mmu-miR-20b-5p
- mmu-miR-106a-5p
- mmu-miR-150-5p
- mmu-miR-20a-5p
- mmu-miR-126a-3p

microRNA set: positive regulation of retinal ganglion cell axon guidance (GO:1902336)
